Organism: Homo sapiens
Source: Enrichr library Rare Diseases AutoRIF Gene Lists
Set type: genes associated with a disease
Resource: https://amp.pharm.mssm.edu/geneshot/

Genes (106):
- BRAF (B-Raf proto-oncogene, serine/threonine kinase)
- NTRK2 (neurotrophic receptor tyrosine kinase 2)
- VIP (vasoactive intestinal peptide)
- MKI67 (marker of proliferation Ki-67)
- NES (nestin)
- PTPN11 (protein tyrosine phosphatase non-receptor type 11)
- CLDN6 (claudin 6)
- CDKN2A (cyclin dependent kinase inhibitor 2A)
- CSPG4 (chondroitin sulfate proteoglycan 4)
- GFAP (glial fibrillary acidic protein)
- LDB2 (LIM domain binding 2)
- ABCG2 (ATP binding cassette subfamily G member 2 (JR blood group))
- OLIG2 (oligodendrocyte transcription factor 2)
- MYBBP1A (MYB binding protein 1a)
- KIAA1549 (KIAA1549)
- EGFR (epidermal growth factor receptor)
- PKMYT1 (protein kinase, membrane associated tyrosine/threonine 1)
- ECD (ecdysoneless cell cycle regulator)
- PTEN (phosphatase and tensin homolog)
- PATZ1 (POZ/BTB and AT hook containing zinc finger 1)
- DCN (decorin)
- CASP3 (caspase 3)
- REN (renin)
- SNCA (synuclein alpha)
- NF1 (neurofibromin 1)
- SMARCB1 (SWI/SNF related BAF chromatin remodeling complex subunit B1)
- NELL2 (neural EGFL like 2)
- ERBB2 (erb-b2 receptor tyrosine kinase 2)
- MGMT (O-6-methylguanine-DNA methyltransferase)
- PROM1 (prominin 1)
- SPRED1 (sprouty related EVH1 domain containing 1)
- WNT5A (Wnt family member 5A)
- CD68 (CD68 molecule)
- DCX (doublecortin)
- RTN4 (reticulon 4)
- MIB1 (MIB E3 ubiquitin protein ligase 1)
- SV2A (synaptic vesicle glycoprotein 2A)
- KRAS (KRas proto-oncogene, GTPase)
- PDGFRA (platelet derived growth factor receptor alpha)
- AMT (aminomethyltransferase)
- SLMAP (sarcolemma associated protein)
- FAM131B (family with sequence similarity 131 member B)
- ATRX (ATRX chromatin remodeler)
- MOG (myelin oligodendrocyte glycoprotein)
- CA4 (carbonic anhydrase 4)
- CD44 (CD44 molecule (IN blood group))
- PIK3CA (phosphatidylinositol-4,5-bisphosphate 3-kinase catalytic subunit alpha)
- TPO (thyroid peroxidase)
- MAL (mal, T cell differentiation protein (MAL blood group))
- HP (haptoglobin)
- RB1 (RB transcriptional corepressor 1)
- CXCR4 (C-X-C motif chemokine receptor 4)
- CDKN1A (cyclin dependent kinase inhibitor 1A)
- KIT (KIT proto-oncogene, receptor tyrosine kinase)
- MR1 (major histocompatibility complex, class I-related)
- MAP2 (microtubule associated protein 2)
- MTOR (mechanistic target of rapamycin kinase)
- CBLIF (cobalamin binding intrinsic factor)
- IDH2 (isocitrate dehydrogenase (NADP(+)) 2)
- AKT3 (AKT serine/threonine kinase 3)
- ERG (ETS transcription factor ERG)
- PDK1 (pyruvate dehydrogenase kinase 1)
- CD34 (CD34 molecule)
- CHEK2 (checkpoint kinase 2)
- QKI (QKI, KH domain containing RNA binding)
- BECN1 (beclin 1)
- BDNF (brain derived neurotrophic factor)
- GPC3 (glypican 3)
- PGP (phosphoglycolate phosphatase)
- ATP1B2 (ATPase Na+/K+ transporting subunit beta 2)
- CNP (2',3'-cyclic nucleotide 3' phosphodiesterase)
- MYB (MYB proto-oncogene, transcription factor)
- TAGLN (transgelin)
- PCNA (proliferating cell nuclear antigen)
- SLC7A5 (solute carrier family 7 member 5)
- CALB2 (calbindin 2)
- NF2 (NF2, moesin-ezrin-radixin like (MERLIN) tumor suppressor)
- CD99 (CD99 molecule (Xg blood group))
- SMS (spermine synthase)
- CCND1 (cyclin D1)
- C6 (complement C6)
- GCG (glucagon)
- INA (internexin neuronal intermediate filament protein alpha)
- TP53 (tumor protein p53)
- GAL (galanin and GMAP prepropeptide)
- MYT1 (myelin transcription factor 1)
- EWSR1 (EWS RNA binding protein 1)
- APP (amyloid beta precursor protein)
- MAP1LC3B (microtubule associated protein 1 light chain 3 beta)
- BCL2L1 (BCL2 like 1)
- FGFR1 (fibroblast growth factor receptor 1)
- ALOX5 (arachidonate 5-lipoxygenase)
- BAX (BCL2 associated X, apoptosis regulator)
- NSF (N-ethylmaleimide sensitive factor, vesicle fusing ATPase)
- IDH1 (isocitrate dehydrogenase (NADP(+)) 1)
- POLE (DNA polymerase epsilon, catalytic subunit)
- MVP (major vault protein)
- MARCO (macrophage receptor with collagenous structure)
- ELAVL3 (ELAV like RNA binding protein 3)
- MYBL1 (MYB proto-oncogene like 1)
- LGALS3 (galectin 3)
- SOX10 (SRY-box transcription factor 10)
- DHH (desert hedgehog signaling molecule)
- OLIG1 (oligodendrocyte transcription factor 1)
- SLA (Src like adaptor)
- TEP1 (telomerase associated protein 1)

Gene set: Dysembryoplastic neuroepithelial tumor
